Organism: Homo sapiens
Source: Enrichr library Orphanet Augmented 2021
Set type: genes associated with a disease
Resource: http://www.orphadata.org/

Genes (102):
ACSL5, ADAM28, ADAMDEC1, ALOX5AP, AMPD1, AMPD3, APOBR, APOL3, ARHGAP30, ARHGDIB, BIN2, CASP1, CASP10, CCDC69, CCR1, CCR5, CCRL2, CD38, CD48, CD53, CD74, CD86, CFLAR, CIITA, CMAHP,
CSF1R, CSF2RB, CTSS, CYBB, CYTH4, CYTIP, DAPP1, DOCK8, EVI2B, FCGR2B, FCGR2C, FGD2, FGL2, FGR, GBP2, GIMAP8, HCK, HCLS1, IGHA1, IGHA2, IGHG1, IGHG2, IGKC, IGLC1, IGLC2,
IGLL5, IL10RA, IL2RG, IRAG2, IRF1, IRF2, ITGAM, ITGAX, ITGB2, JCHAIN, KLHL6, LAPTM5, LCP2, LGALS9, LILRB2, LRRC30, LSP1, MNDA, MPEG1, NCF1, NCF1B, NCF1C, NCF2, NCF4, NCKAP1L,
OAS2, PHF11, PLEK, PRKAG3, PTAFR, PTPRC, RCSD1, RIPK3, RNASE6, SAMD9L, SASH3, SELPLG, SLAMF7, SNX20, SPI1, SQOR, TAGAP, TAPBPL, TLR1, TMEM273, TNFSF10, TNNI2, TNNT3, TXLNB, TYROBP,
VSIR, WDFY4

Gene list: Adenosine monophosphate deaminase deficiency ORPHA:45
